Curated Gene Ontology annotations of one organism
Evidence codes: EXP inferred from experiment; ISS sequence or structural similarity

cell outer membrane (cellular component, GO:0009279)
- pagP (Lipid A acyltransferase PagP): located in, ISS
- mliC (Membrane-bound lysozyme inhibitor of C-type lysozyme): located in, ISS
- yadA (Adhesin YadA): located in, EXP PMID:17921300

cell surface (cellular component, GO:0009986)
- yadA: located in, EXP PMID:17921300

cytoplasm (cellular component, GO:0005737)
- trmJ (tRNA (cytidine/uridine-2'-O-)-methyltransferase TrmJ): located in, ISS

periplasmic space (cellular component, GO:0042597)
- ugpB (sn-glycerol-3-phosphate-binding periplasmic protein UgpB): located in, ISS

plasma membrane (cellular component, GO:0005886)
- ugpE (sn-glycerol-3-phosphate transport system permease protein UgpE): located in, ISS
- ugpA (sn-glycerol-3-phosphate transport system permease protein UgpA): located in, ISS
- lsrA (Autoinducer 2 import ATP-binding protein LsrA): located in, ISS

lipid A biosynthetic process (biological process, GO:0009245)
- pagP: involved in, ISS

O-palmitoyltransferase activity (molecular function, GO:0016416)
- pagP: enables, ISS

magnesium ion binding (molecular function, GO:0000287)
- cof (HMP-PP phosphatase): enables, ISS

phosphatase activity (molecular function, GO:0016791)
- cof: enables, ISS

protein homodimerization activity (molecular function, GO:0042803)
- hemF (Oxygen-dependent coproporphyrinogen-III oxidase): enables, ISS

ribonucleoside triphosphate phosphatase activity (molecular function, GO:0017111)
- YE0591 (Inosine/xanthosine triphosphatase): enables, ISS

tRNA (cytidine(32)-2'-O-ribose)-methyltransferase activity (molecular function, GO:0106339)
- trmJ: enables, ISS

tRNA (cytidine(32)/uridine(32)-2'-O-ribose)-methyltransferase activity (molecular function, GO:0160206)
- trmJ: enables, ISS

transaldolase activity (molecular function, GO:0004801)
- tal (Transaldolase): enables, ISS

Organism: Yersinia enterocolitica subsp. enterocolitica 8081
